Gene list: PIP(18:0/20:4(5Z,8Z,11Z,14Z))
Species: Homo sapiens
Database: Harmonizome dataset HMDB Metabolites of Enzymes
Link: http://www.hmdb.ca/metabolites/HMDB09956
Set type: metabolite
Association: protein-metabolite associations by manual literature curation
Measurement: association by literature curation

Genes (80):
ATP11B, PIK3CB, PITPNM2, PLSCR2, ATP8A1, PLCD3, ATP8B3, PLCXD2, ATP10D, PLCD4, INPPL1, PITPNC1, PLTP, INPP5D, PIK3CD, PISD, PLCH2, PIGG, PIK3C3, ATP11C, PIGY, PIGB, ACAP1, PITPNM1, PLCB4,
PLCXD1, PLCB1, PIGF, PIP4P1, PITPNA, PIK3CG, PLCXD3, TPTE2, ATP9A, ATP10A, PIGO, ATP8B4, PITPNM3, PLCG2, PIGU, PREX1, PLCD1, PLEKHA8, PLCB2, PLCB3, CAVIN2, PIGH, PLSCR5, ATP11A, PLSCR4,
PLCE1, PLCZ1, PLSCR1, PTDSS1, PIGT, PLSCR3, PIGV, PIGN, PIP4P2, PIGL, PIGQ, PIGZ, PLCG1, ATP8A2, ATP10B, PIGM, PIGA, PIGC, ATP8B1, ASAP1, PIGS, PIK3CA, PLA1A, PIGX, PLCH1,
PTDSS2, PITPNB, ATP8B2, PTEN, PIGW
